auditory behavior
Rattus norvegicus, Gene Ontology annotations

The behavior of an organism in response to a sound.

Identifier: GO:0031223
Synonyms: auditory behaviour; behavioral response to sound; behavioural response to sound
Parent terms: is a mechanosensory behavior; part of response to auditory stimulus
Child terms with annotated genes: vocal learning (8)
Aspect: biological process
Evidence codes: IEA electronic annotation; IEP expression pattern; IMP mutant phenotype; ISO sequence orthology

Genes annotated directly (11):
- Grin2b (glutamate ionotropic receptor NMDA type subunit 2B): involved in, IEP PMID:30137254; IEA
- Slitrk6 (SLIT and NTRK-like family, member 6): acts upstream of or within, ISO
- Neurog1 (neurogenin 1): involved in, IEA; ISO
- Gabra3 (gamma-aminobutyric acid type A receptor subunit alpha 3): involved in, IEP PMID:30137254
- LOC100360522 (ribosomal protein P1-like): involved in, IEA
- Tifab (TIFA inhibitor): involved in, ISO
- Drd2 (dopamine receptor D2): involved in, IMP PMID:17142301
- Grin2a (glutamate ionotropic receptor NMDA type subunit 2A): involved in, IEP PMID:30137254; IEA
- Rplp1 (ribosomal protein lateral stalk subunit P1): involved in, IEA
- Slc1a3 (solute carrier family 1 member 3): acts upstream of or within, ISO
- Abl2 (ABL proto-oncogene 2, non-receptor tyrosine kinase): acts upstream of or within, ISO

Further genes annotated to more specific terms (8):
Cntnap2 Foxp2 Htt Kiaa0319 Nrxn1 Nrxn2 Shank3 Stra6
